Organism: Homo sapiens
Source: Harmonizome dataset GeneRIF Biological Term Annotations
Set type: biological term
Association: gene-biological term associations from literature-supported statements describing functions of genes
Measurement: association by literature curation

Genes (1102):
ABALON, ABCA1, ABCA4, ABCA7, ABCB1, ABCB4, ABCC1, ABCC10, ABCC8, ABL1, ACADM, ACAN, ACAT1, ACHE, ACTN1, ACYP1, ADAM12, ADAM15, ADAM17, ADAMTS4, ADAR, ADARB1, ADCYAP1, ADCYAP1R1, ADGRG1,
ADIPOR1, ADM, AGER, AGL, AGPAT2, AGTR1, AICDA, AIMP2, AKAP17A, AKAP8L, AKNA, AKT1, ALAS1, ALB, ALDH3A2, ALDH7A1, ALG3, ALK, ALMS1, ALOX5, ALPL, ALS2, ALYREF, AMELX, ANK2,
ANKS1B, ANO1, ANXA7, APAF1, APBB1, APC, APC2, APOA2, APOA5, APOB, APOBEC1, APOBEC3F, APOBEC3H, APOE, APP, AR, ARHGAP26, ARHGEF40, ARMC10, ARSA, ART3, ARVCF, AS3MT, ASIP, ATAD3A,
ATAD3B, ATG5, ATM, ATN1, ATP2A1, ATP2B1, ATP2B2, ATP5F1C, ATP6V1B1, ATP7A, ATP7B, ATP8B1, ATR, ATRN, ATXN1, ATXN2, ATXN3, AURKB, B3GLCT, BACE1, BAD, BARD1, BCL2L1, BCL2L11, BCL2L13,
BCR, BCS1L, BECN1, BEST1, BGLAP, BIN1, BMAL2, BMP1, BMPR1A, BNIPL, BPIFA1, BRAF, BRCA1, BRCA2, BRD2, BTRC, C1QBP, CA9, CABLES1, CACNA1A, CACNA1C, CACNA1D, CACNA1G, CACNA1H, CACNA1S,
CADM1, CADPS2, CALCR, CALD1, CAMK4, CAMKK2, CAPN3, CARM1, CASP2, CASP9, CATSPER3, CBS, CCAR1, CCAR2, CCDC8, CCKBR, CCM2, CCN1, CCN4, CCND1, CCNL1, CCNL2, CCR2, CCR7, CD209,
CD247, CD276, CD33, CD36, CD3D, CD40LG, CD44, CD6, CD79B, CD86, CDA, CDC25C, CDC5L, CDC73, CDCA5, CDH17, CDK13, CDK9, CDKL5, CDKN2A, CDKN2B-AS1, CEACAM1, CELA3A, CELF1, CELF2,
CELF3, CELF4, CELF6, CENPE, CEP290, CERKL, CETP, CFHR4, CFTR, CHD1, CHEK2, CHERP, CHMP2B, CHRM3, CHRNA1, CHRNA9, CIBAR1, CIRSR, CIZ1, CLCN1, CLCN5, CLK1, CLK2, CLK3, CLK4,
CLNS1A, CLP1, CNGA3, CNOT1, CNOT4, CNOT6, CNOT7, CNOT8, COASY, COIL, COL11A1, COL1A1, COL2A1, COL4A5, COL6A1, COL6A2, COL7A1, COLQ, CPB2, CPM, CPSF6, CREM, CRHR1, CRNKL1, CSMD1,
CSNK2A1, CSNK2A2, CSTF3, CTAGE1, CTBP1, CTCF, CTDP1, CTLA4, CTNNB1, CTNS, CTTN, CUL3, CUL7, CWC22, CXADR, CYLD, CYP17A1, CYP19A1, CYP1A1, CYP21A2, CYP24A1, CYP27A1, CYP2B6, CYP2C9, CYP2D6,
CYP3A4, CYP3A51P, CYP3A7, CYYR1, DAB1, DAG1, DARS2, DAXX, DAZAP1, DBR1, DCPS, DDB2, DDC, DDR1, DDX17, DDX39B, DDX3X, DDX46, DDX5, DEAF1, DFFA, DGCR8, DGKD, DGKH, DHRS4,
DHX16, DHX35, DHX36, DHX38, DHX9, DIABLO, DIRAS3, DKK1, DLEU1, DLK1, DMD, DMPK, DNASE1, DNM1, DPYD, DRD2, DRD3, DROSHA, DSP, DSPP, DUOX1, DUOX2, DUSP11, DYRK1A, DYRK4,
DYSF, ECM1, EGF, EGFR, EIF2B4, EIF4A3, EIF4G2, EIF6, ELAVL1, ELP1, ENG, EPB41, EPHB6, EPM2A, ERBB2, ERBB3, ERBB4, ERC1, ERCC1, ERH, ERN1, ERVFRD-1, ERVW-1, ESR1, ESR2,
ESRP1, ESRP2, ETS1, EWSR1, EXOC7, EXT1, EYA4, F11, F2, F3, F5, F8, FADS2, FAH, FANCA, FAS, FASTK, FBN1, FBXO4, FBXW7, FCRLA, FDFT1, FECH, FGB, FGF5,
FGFR1, FGFR2, FGFR3, FGG, FHIT, FKBP3, FLT1, FLVCR1, FMR1, FN1, FOLH1, FOXA2, FOXP1, FPGS, FRMD7, FSHR, FUBP1, FUS, FXR1, FYN, G6PD, GAA, GABRA2, GABRB2, GBA1,
GCFC2, GCH1, GEMIN5, GFAP, GH1, GHR, GHRHR, GHRL, GHRLOS, GLA, GLB1, GLG1, GLI2, GLYCAM1, GNLY, GP1BA, GPD1, GPHN, GPR143, GPR34, GRIA4, GRIK1, GRIN1, GRM3, GRM5,
GRM7, GRN, GSDMB, GSK3B, GSS, GUSB, H3-3A, HABP4, HADH, HAS1, HAX1, HBA1, HBA2, HBB, HCCAT5, HEXA, HFE, HGD, HGF, HIBCH, HK1, HMBOX1, HMGA1, HMGCL, HMGCR,
HNF1A, HNRNPA1, HNRNPA2B1, HNRNPAB, HNRNPC, HNRNPF, HNRNPH1, HNRNPH2, HNRNPK, HNRNPL, HNRNPLL, HNRNPM, HNRNPU, HPRT1, HPSE, HSD17B3, HSPA5, HSPA8, HSPB1, HSPB7, HTATSF1, HTR4, HTRA3, HYAL1, HYAL2,
HYAL3, ICAM1, ICOS, ID1, IDS, IFNB1, IGF1, IGF2BP1, IKBKG, IKZF1, IKZF3, IL15, IL15RA, IL17RA, IL17RC, IL18R1, IL1B, IL1R2, IL1RAP, IL2, IL24, IL2RA, IL32, IL4R, IL6R,
IL7, ING1, ING4, INPP5B, INS, INSR, IPO5, IRF1, IRF3, IRF5, ISCU, ISM2, ISY1, ITGA2B, ITGB3, ITPA, ITPR1, ITSN1, JAK2, JMJD6, KCNH2, KCNK10, KCNMA1, KCNQ1, KDM1A,
KHDC4, KHDRBS1, KHDRBS3, KHSRP, KIAA0319, KISS1R, KIT, KLF6, KLHL5, KLK3, KLK6, KMT2A, KRAS, KRIT1, LAMB3, LAPTM4B, LDB3, LDLR, LEF1, LGALS1, LGALS3, LGSN, LHB, LHCGR, LIMS3,
LIPC, LLGL1, LMNA, LOC402192, LPIN1, LRAT, LRP5, LRRK2, LSM4, LUC7L3, LUZP4, MACROH2A1, MAD1L1, MAD2L1, MALAT1, MAOB, MAP2K5, MAPK1, MAPK3, MAPT, MARK4, MAST2, MAT1A, MAT2B, MATN3,
MAVS, MAX, MBNL1, MBNL2, MBNL3, MC1R, MCF2, MCL1, MCOLN1, MDM2, MDM4, MECP2, MED22, MED30, MEF2A, MEF2C, MEF2D, MHS2, MIAT, MIER1, MIIP, MILR1, MIR10A, MIR10B, MIR124-1,
MIR132, MIR137, MIR223, MIR340, MIR499A, MIR93, MKS1, MLH1, MMAB, MMP11, MOG, MPV17, MPZ, MSH2, MSH6, MSMB, MST1R, MSX1, MTCH1, MTHFD1L, MTHFR, MTM1, MTMR1, MTTP, MTUS1,
MUC1, MUSK, MUTYH, MVP, MYB, MYBL2, MYC, MYCN, MYD88, MYEF2, MYH10, MYH14, MYH7B, MYO7A, MYOC, MYOM1, NANOG, NBN, NCAM1, NCF2, NCOA3, NCOR1, NCOR2, NEK2, NEU1,
NF1, NF2, NFASC, NFAT5, NFKB1, NFKBIL1, NFU1, NFYC, NIPBL, NKX2-1, NLGN1, NME8, NONO, NOTCH3, NOTCH4, NOX1, NOX4, NPC1, NPHP1, NPHS1, NPHS2, NPM1, NPPA, NPR1, NQO1,
NR0B1, NR1H3, NR1I2, NR3C1, NRG2, NRXN1, NRXN3, NSD2, NTF3, NTM, NTNG1, NTRK2, NTRK3, NUB1, NUDCD1, NUF2, NYX, OBSL1, OCA2, OCLN, OFD1, OPA1, OPN1LW, OPRM1, ORMDL3,
OTX2, P2RX7, P4HTM, PAH, PANK1, PARK7, PAWR, PAX5, PC, PCBD2, PCBP1, PCBP2, PCBP3, PCDH11X, PCDH11Y, PCLO, PCSK9, PDCD6, PDCL, PDE6C, PDE9A, PDGFRA, PDHA1, PDLIM3, PDXP,
PECAM1, PELP1, PEMT, PER2, PEX16, PEX26, PFN1, PGR, PHACTR3, PHB1, PHLDB2, PIDD1, PIK3CA, PIK3CG, PIK3IP1, PITX2, PKD1, PKLR, PKM, PKP3, PLCB1, PLCD1, PLG, PLOD2, PLP1,
PLRG1, PMAIP1, PMEL, PML, PMS2, PNN, PNRC1, POLB, POLDIP2, POLDIP3, POLR2A, POMT2, POSTN, POU5F1, PPARD, PPARG, PPIA, PPIG, PPM1A, PPM1D, PPM1G, PPOX, PPP1CA, PPP1CC, PPP1R8,
PPP2CA, PPP6C, PQBP1, PRDX5, PRKACA, PRKACB, PRKCD, PRKCI, PRKN, PRLR, PRMT1, PRMT2, PRMT6, PRPF18, PRPF19, PRPF3, PRPF31, PRPF4, PRPF40A, PRPF6, PRPF8, PRPH, PSAT1, PSIP1, PSMA3,
PSPC1, PTBP1, PTBP2, PTEN, PTGIS, PTGR2, PTGS1, PTGS2, PTK2B, PTK6, PTPN13, PTPRC, PTPRD, PTPRS, PUF60, QKI, RAB15, RAC1, RACK1, RAD23B, RAET1E, RAPGEF4, RARA, RASGRF1, RAVER1,
RB1, RBBP8, RBFOX1, RBFOX2, RBFOX3, RBM10, RBM14, RBM17, RBM20, RBM25, RBM3, RBM38, RBM39, RBM4, RBM5, RBM8A, RBMY1A1, RCN2, RD3, RDM1, RECQL, RECQL4, REST, RET, RGS6,
RHD, RHO, RHOH, RIPK2, RNPEPL1, RNPS1, RNU1-1, RNU11, RNU2-1, RNU4-1, RNU4ATAC, RNU6-1, RP2, RP9, RPGR, RPL3, RPL5, RPS13, RPS16, RPS6KA3, RPS6KB1, RSU1, RUNX1, RUNX1T1, RUNX2,
RXRA, RYR1, S100B, SAP18, SAP30L, SART3, SBF2, SCAF4, SCARB1, SCARB2, SCN10A, SCN1A, SCN1B, SCN2A, SCN5A, SCN9A, SCPEP1, SECISBP2, SELENON, SENP7, SEPTIN9, SERPINB5, SERPING1, SF1, SF3A1,
SF3A2, SF3A3, SF3B1, SF3B2, SF3B4, SFPQ, SFTPB, SGCA, SGCE, SH3BP1, SH3TC2, SHBG, SHOX, SIAH1, SLBP, SLC11A2, SLC12A1, SLC12A3, SLC14A2, SLC25A23, SLC25A25, SLC26A3, SLC26A4, SLC2A11, SLC2A9,
SLC39A14, SLC40A1, SLC44A1, SLC8A1, SLC9A1, SLIT1, SLIT2, SLIT3, SLU7, SMAD4, SMARCA2, SMARCA4, SMARCAL1, SMARCB1, SMN1, SMN2, SNCA, SND1, SNRNP200, SNRNP48, SNRNP70, SNRPA, SNRPN, SNW1, SNX33,
SOAT2, SOD1, SOD2, SON, SORT1, SOX2, SOX6, SP1, SP100, SPAST, SPG11, SPI1, SPINK1, SPINK5, SPP1, SPTA1, SRA1, SREK1, SREK1IP1, SRPK1, SRPK3, SRRM1, SRRM2, SRRM4, SRSF1,
SRSF10, SRSF2, SRSF3, SRSF4, SRSF5, SRSF6, SRSF7, SRSF9, STAT1, STAT2, STAT3, STAU1, STK11, STOX1, STRN, STS, SUGT1, SULT2B1, SUPT5H, SYK, SYNCRIP, SYT7, TACC1, TACR3, TAF4,
TAP2, TARDBP, TBX3, TCERG1, TCF12, TCF7L2, TCIRG1, TECTA, TERC, TERT, TFIP11, TFPI, TG, TGFB1, TGFBR2, TGIF1, TGM1, TGM2, TGM3, TH, THAP1, THAP11, THOC1, THOC2, THOC3,
THPO, THRB, TIA1, TIAL1, TNFAIP3, TNFRSF11A, TNFRSF13B, TNFRSF1A, TNFSF10, TNFSF13, TNFSF13B, TNIP1, TNNT1, TNNT2, TNNT3, TOP1, TP53, TP53BP2, TP53I3, TP53INP2, TP63, TPD52, TPD52L1, TPH2, TPM1,
TPM2, TPM3, TPO, TPSAB1, TRA2A, TRA2B, TRAF3, TRAPPC2, TRB, TREM1, TREM2, TRPC1, TRPM3, TSC1, TSG101, TSNAX, TTF2, TTN, TUBB3, TXNL4B, TYMP, U2AF1, U2AF1L4, U2AF2, UBC,
UBQLN1, UGT1A, UGT1A1, UGT2B4, UGT2B7, UMPS, UNC13D, UPB1, UPF1, USB1, USF1, USH2A, USP39, VAMP7, VCL, VCP, VEGFA, VHL, VIM, VIP, VLDLR, VNN1, VWF, WARS2, WBP11,
WBP4, WDR36, WNT2B, WNT5A, WRN, WT1, WTAP, XAB2, XAF1, XBP1, XIAP, XPC, YBX1, YWHAE, YY1, ZAR1, ZBTB38, ZBTB7A, ZFP36, ZMYND11, ZNF224, ZNF268, ZNF326, ZNF76, ZNF84,
ZRANB2, ZRSR2

Gene list: splicing
The joining together, after removal of an intervening sequence composed of one or more introns, of two segments of the same RNA molecule via spliceosomal catalysis to produce an mRNA composed only of exon sequences that all came from the same primary transcript. (Gene Ontology, GO_0045292)
